r4 part of descending trigeminal sensory nucleus, oral part
Mus musculus (genes given as human orthologs), Harmonizome dataset Allen Brain Atlas Adult Mouse Brain Tissue Gene Expression Profiles

Set type: tissue
Association: gene-tissue associations by differential expression of gene across tissues
Measurement: gene expression by in situ hybridization

High expression (989):
SEC13, CDC25A, C19orf25, TGFBRAP1, MYH4, PGLS, NAALAD2, CPLANE2, SAMD4A, RENBP, CGRRF1, HCCS, COPS9, JMY, RNF216, CFAP96, DHX38, RRP36, TLR7, CRACR2B, ECSCR, ANKH, ARPC5L, CFAP53, PPP2R5E,
HMGXB4, PCDHGB5, PIGH, BRCC3, EFCAB6, DNAJC18, BEST2, GEN1, PI4K2A, ADAMTSL3, TSC22D2, TFPI2, GJB5, CSTPP1, KCNQ4, TFDP2, RUVBL1, BRICD5, CXCR6, UGT2A3, ANKRD13C, NDUFS6, ZZZ3, UFM1, CBX4,
ARFGEF2, LMNTD2, MISP, PLCD4, XPO4, GPAA1, B4GALT2, S100A3, KMT2B, PTHLH, TMEM132C, HDX, HBP1, APEX1, SDR9C7, DENND6A, ZNF212, CBLC, TAF6L, GLP2R, LRIG2, TNFRSF13B, MGAT3, LIN28A, ACTBL2,
MMS22L, PRPS2, FAHD1, F10, RAB10, SPICE1, MYDGF, EMID1, IVD, MRPS12, MRPL27, ULK1, TRIM33, FAF1, RILP, MTF2, NDUFB3, SIGLEC1, AP1M1, TMEM50B, ASB13, COLEC10, LRP2BP, ZBTB22, TTLL1,
PTCD3, NACC2, MTA3, NECTIN4, CSAD, EVI2A, NEK4, COX11, SPR, OSBPL6, KAZALD1, TSLIG3C, ELMOD3, LZTS2, FRAT2, HAPSTR1, HAPLN1, FCER1A, TSEN15, PKD2L1, TRABD, TPRA1, RUNDC1, POC5, LMOD2,
ZNF654, LAMTOR4, THBS2, TEAD2, EML4, CIMAP1A, RANBP3, BPIFC, SLC9A1, FN1, MAFB, PIGZ, ACBD6, EIF1AY, CST9L, FBLN7, SHARPIN, TANGO2, SPRTN, HIP1, HIGD1B, WDR72, ERI2, ZYG11A, CTSB,
ZC3H12C, SURF2, BLVRA, ADSS1, CYB5B, PCID2, SIRT4, SUN5, SCRT1, GMDS, TRAPPC3, FOXD4, BFAR, FLYWCH1, LYSMD2, S100G, ADCY4, TMCC3, CLEC4A, ZCWPW2, TICRR, GEMIN7, PLS1, CCDC77, SLA2,
GLRX, GALK2, DDA1, SSC4D, FRMD5, GLUD1, CPM, OSCP1, SKA2, ZMAT1, TEFM, RPS6KB1, HABP4, MRPL16, TMEM242, TBCB, CTNNAL1, RHOBTB1, MUCL3, TMEM71, HNRNPH2, IFT52, CRISP2, IRF1, RIBC2,
PLGRKT, SVIP, CCR1, SLC45A4, CDKN2AIP, RAB38, FAP, MRPL45, UVRAG, RNF157, ESYT1, P2RY2, PDE6D, TOM1L2, RAB3A, RHBDD3, PRR5L, PRPF6, PTTG1IP, PAX8, ADGRG2, TRIM68, AP5Z1, TMEM216, OMA1,
DAD1, BCL2A1, GPR84, CARD9, EP400, MTHFD1L, HAPLN4, BAZ2A, POLR1E, DPP4, TSPO2, TLX1, SELENOT, SPTA1, TNS4, EGFL8, INTS2, CENPU, VSNL1, ERICH6B, ACSL6, PTTG1, FASTKD1, REEP4, RNASE11,
NUP42, PGAP6, EXO5, TNK2, GTF2B, ATXN2, THOC1, SLC38A9, RNASE6, DOK7, ANKIB1, ZBTB11, TMEM238, C2CD3, TRIM71, PLD1, C6orf47, IQCF5, STAP1, MSANTD1, COMMD5, MTREX, SDHA, GPN1, GDPGP1,
PGLYRP2, SPIRE2, SRPRA, USP42, EAF1, PRMT9, ECI2, NHLRC3, RBM18, ZZEF1, ZMAT2, DNAJC8, ST3GAL6, TRIM37, NOM1, SSRP1, STOML2, XAF1, CCDC146, LRIG3, GGACT, LRP3, PROCR, PHOX2B, CWF19L2,
TAL2, UBE4B, LITAF, PRCP, RSPO4, EIF3A, GNPAT, DPF2, COQ10A, ANKRD26, HNRNPM, SPATA6, ARIH2, POLD3, CTR9, PIP4K2A, FBXO40, NFASC, ZCCHC7, IFT88, RFTN2, SNPH, PGS1, ARMC6, WNT11,
S1PR2, SCP2, ARL5A, MIEN1, GPR18, GGH, RNASEH2A, APOC2, MECOM, CCDC85B, TRMT10B, MAP1A, ACTB, SYNCRIP, FKBP7, SEPTIN14, ZNF48, NR1I3, PFN2, DNLZ, DNMBP, CCSER2, ASXL2, SLC35A3, RBM12,
SLC16A11, INTS1, PTCD2, EYA4, MAB21L1, RALGAPA1, KANK4, TIMM50, MED4, PARVA, BACE1, CDK1, LHX4, CYP4F8, LTV1, RBM6, CNFN, PLK4, SPAG1, FOXD3, GPANK1, FBXO16, BCL2L15, AOC2, AMDHD2,
SENP1, RTP4, ORAI3, TIMM8B, GPR137, GAS2, PELI3, NRM, ZSWIM8, BCO1, CYB5R2, ORC5, FGF12, NOTO, BRF2, LOC100652824, RNF208, ZNF454, MUM1, ZFTA, TOP1MT, ENTPD7, ACAP3, CEACAM1, KCNAB3,
UBE2F, TRNAU1AP, FAM174C, PYCR3, CTIF, VPS16, MMACHC, BARX1, PSTPIP2, COQ6, AMOTL2, GALNT11, TNFRSF21, CSNK2B, ASPNAT, LMTK1, BSND, SLCO4A1, MAPK6, PRRT3, KCNK15, ADPRHL1, SLC12A2, ERCC6L2, ZFYVE1,
KCNJ13, SSTR3, NHERF2, GRAMD1B, PRELID3A, IHH, NDRG1, MBP, BTRC, C1orf216, MEGF11, TOGARAM1, KIF13B, CBX3, TRPM2, FHIP2A, BACC1, OR7C1, IREB2, NEIL2, IDUA, TIPIN, G6PC2, GMNN, LRRC8E,
CIP2A, CSRNP1, POLR2J, GARIN2, HNRNPA2B1, FERMT3, FNTB, MRPL20, FBXW5, ANKRD11, SYT3, GPX4, COPS7B, MPPE1, BCL7B, CLTA, TOMM34, CMC1, NIT1, SPIRE1, FNTA, OTOP2, ST8SIA1, TRAF3IP3, SIRT2,
RARS2, TULP1, IRAG2, C2orf76, SNRNP48, FIRRM, FAM199X, EVI2B, SARM1, SDF2, REEP3, SAE1, FAM120A, SPRYD7, TSPYL4, ANTXR1, ZNF24, NR6A1, PC, BAZ1B, GPR68, CDC42BPG, BNIP3, TOR1B, SLC44A1,
NFS1, ST8SIA6, THG1L, OTUD4, OSGIN1, TMEM255B, DMAP1, GFI1, TENT5D, UBE2I, SLC25A12, SCN4B, UBXN2A, PHGDH, AKAP6, DDIT4, PRDX1, RASSF8, GSC, EIF6, LGI2, PIK3R6, GJB1, LDLRAP1, CFAP263,
ATP1A4, USP36, PSMG1, SKP1, CDK2, MOGAT1, BAX, CEP290, CRYBB1, CHD6, SNRNP25, ATOH8, FOXR2, SPATA20, TMEM245, TIFAB, ARMH4, TEKT5, KCNQ2, PAQR9, NOP53, CPA6, ANKRD16, BLNK, TAF3,
GUCY2F, RABGEF1, FCHSD2, COPA, PKN3, DLAT, YWHAQ, GSR, ZMYM1, PLPP4, CLGN, NUDT4, GJC3, TMEM101, MYCL, TLCD3B, TMC2, GLUL, NCOA7, CSNK1D, GPT, REX1BD, HAUS3, SCYL1, MYH11,
VAMP7, SFRP1, COX16, JHY, NUDT11, RABL2A, LEPROTL1, CITED1, EIF1AD, PAQR4, H2AZ1, C1orf35, SMIM8, MYBBP1A, MID1IP1, KCNA1, ENKD1, PRUNE2, PRDM14, SARNP, FCAMR, CCT7, PSTK, SNX27, PEX5L,
NUP85, F9, TMEM26, LRFN4, SMYD4, ANKK1, ZNF438, BPGM, PFDN1, TKFC, CABP2, SLC2A9, PAN2, TBC1D31, DHX57, FBXL15, CPB1, INA, TFAP2A, DUSP12, KHK, TSEN2, MS4A6A, SLAIN1, SEC11C,
ADI1, ASAH2, PLEKHH1, ZNF292, TRIM2, EGLN3, HMOX2, DCAF10, CGNL1, GNPTAB, SLC25A33, TUT1, ACADSB, DDX42, VPS37C, NDUFV1, HES6, FSTL1, KRT26, ZFP42, CCDC120, KIF12, IQSEC3, FTSJ1, ITGB1BP2,
TCAP, MYO1G, RPL4, TMPRSS6, NUAK1, PTPMT1, NOTCH3, HSH2D, P2RX6, ABHD16A, GPR61, MFSD2B, PRIM1, LAPTM5, PLP1, MTRES1, GPHN, SRGAP1, P2RY1, GAS1, TOP1, CMTM5, C2CD2, GUCA1B, LRRC59,
MRPL37, SNORC, FKBP14, MARVELD3, MCEE, TMEM151B, NOL8, ADCY7, GNPDA1, ZNF354C, FLYWCH2, TRAF2, TFPT, CITED2, TMEM234, KDM8, CARD11, FAM241B, TMEM143, CARD19, TIRAP, MSTN, TCAIM, ABCF2, EIF4EBP3,
UBE2V1, TSPAN9, VNN1, PPARG, ZBBX, AGPAT5, EIF2B4, CAVIN3, CNTNAP1, SART3, NDUFA12, MTAP, POLG2, ARHGAP22, MRTO4, RBAK, NCAPH2, TUBA1B, INPP5B, PCDHB15, BCL9L, KIAA1614, FBXO2, SLC45A3, SLC22A8,
CTSE, SLC38A2, KCNIP1, RASSF7, SEPTIN10, ARHGAP17, IGFBP7, FLI1, LIFR, ALDH18A1, CD302, GPR39, H2AJ, ARR3, CPSF3, ATP6V0A1, LYPD6B, PEDS1, RALGAPA2, LOC101928761, ACO2, FBXL4, PPP1R14A, ATAD2B, NAP1L2,
ACP7, EIF2B3, DCTD, BCL2L2, HERC2, SDHAF2, RAP1GDS1, GPR119, RNASEL, ZDHHC3, ISYNA1, TSGA10IP, NHP2, ITGA9, NUP54, NLRP10, KLC4, DBP, SLC9A8, RNF20, GBGT1, KIAA0930, DYNC1I1, BNC2, PTGFR,
HGSNAT, EEFSEC, EZH1, ZNF217, PNPT1, NKIRAS2, B3GAT1, EDF1, SNAP25, ZFAND1, TSPAN17, PAFAH2, KCNV1, HOXD9, B3GNT4, FGR, GOLPH3, USP25, SCN1A, TAS2R4, ANAPC4, GSTM4, IFT70B, GNAZ, SLC9A7,
CLPTM1, INKA1, KIAA0513, ZC3HC1, ARSI, TEN1, XAB2, ATMIN, R3HDML, SCAMP1, SMC5, TCHP, MECR, DDX56, MIDEAS, CLIC5, CAMKMT, RBM46, RFK, PHOSPHO1, LMAN2, DHCR7, ALDH9A1, PAPSS1, PGBD1,
PKLR, BEND7, LILRA5, ROGDI, RBM19, ATP5MG, ZNF597, RMDN2, SHOX2, PACSIN3, PHPT1, ZNG1A, DRAXIN, MAPKAPK5, MARCHF2, TMC8, UPK1A, PSCA, CRYBA2, FBXL17, GATM, LSG1, SLAIN2, TEX30, PCDHB11,
DND1, ODAD3, NCAPD2, CAPN2, SLC25A20, STAC2, ILRUN, ABLIM2, GOLT1B, MRPL47, SMIM3, TCIM, TGFBR2, MYADML2, APOBEC3B, HLCS, GHITM, DPPA4, FARSA, PPP2R1A, IRX3, CAMTA1, LCN8, SERINC5, NUTF2,
MNS1, CDHR3, PSAT1, POU3F2, CYP1A2, DAAM2, ATP6V1B1, DPYSL4, EDARADD, ANGPT2, TMEM202, KCNJ10, UBAP1, ARMH1, ACSS2, CHCHD7, LINGO4, ERMARD, HSPA4L, PRMT3, DHRS7, DIP2B, CLIP4, PLEKHG6, SSTR5,
SLC16A4, TTC21B, RUNX3, TM4SF4, MAPK13, AHCYL1, ANTXR2, M6PR, MMRN2, IFNGR2, STAT3, SF3B4, ATP12A, SUPT4H1, RAB3IL1, NR1D1, HAS3, PCNA, RPL24, ABHD8, MIA2, MYORG, CCDC137, SLC22A6, CFAP36,
KIF5B, PACSIN2, NEK2, TSPAN32, CCDC102A, LOC81691, SCRN2, UNC119B, TMEM248, MMP8, ZNF296, NSUN5, SLC22A14, PLLP, C5AR1, SYDE1, POM121L2, ZNF688, TMEM213, KASH5, NUP214, CBX8, THEM6, EFCAB14, ARL1,
CALHM4, STON2, MAPK8, VARS2, RCBTB1, GP1BA, GNRHR, ABCG1, CCL20, GTF2F2, NIFK, SOWAHB, SYPL2, CYBC1, ZNF502, MT-ND3, AIFM1, AOAH, PDE6B, PAQR5, KIF26B, RPS19, NMUR1, CCDC89, TMEM63A,
PIK3C2B, KRTAP13-2, L3MBTL4, SZRD1, HTR3B, ZBTB35, HOXC4, UEVLD, SERPINB1, RNASEH2B, PCDHA12, C16orf95, RDX, B3GALT5

Low expression (602):
CARD6, RPL3L, BBS1, TLCD2, PTPRN2, FANCD2OS, CASP2, CCND1, ALPK3, SSR4, RFC5, PMEPA1, RAVER1, LDHA, ZNF790, NADK, ARSJ, RHBDL1, PXYLP1, FER, CXorf66, FOXP4, AVL9, ARPC3, SLC44A5,
KCNMB4, CEP95, ADAM10, PDYN, ANKRD39, CBLL1, TNFSF4, SERPINB7, CCDC97, MCFD2, PLEKHM3, TMEM200A, CDC42EP4, GNAI2, PTEN, FBXW4, TLN1, SDK2, ACTN1, ADGB, CPNE8, STX11, SRSF2, LRRN2, TMEM109,
NPAS2, RNASE10, LOC100506944, COPZ2, MAP3K10, GLDC, KCNA4, DAO, CLEC18B, TSPAN31, COPZ1, SERP2, IGSF8, BUB3, RD3, NPEPL1, MBD6, OSBP, AMT, PRPF18, MMP16, ALG10, SLC2A13, GPA33, MTCH1,
DNASE1, TDP1, MED16, TMEM212, CLINT1, ELAPOR2, OPN4, TSPAN11, EVX1, MEA1, GAPT, MORC2, TBX3, FEM1B, NAGS, P2RX2, PHYH, ZDHHC22, SAMD12, AK4, STX5, SYNGAP1, RCOR2, NDUFB10, STOML3,
TRUB1, ABHD14A, POU5F1, STEAP3, HSPA2, FLRT1, SLC35F1, RRAS2, FERRY3, SYNPO, AGO1, FAM181B, CELF4, TMEM74, RGL3, CSNK2A2, PKD1L2, RGS8, CPSF6, CCDC90B, C2orf81, PCDHGA6, PCLAF, COL9A3, SFXN3,
SARAF, ESF1, PTK2B, CCDC175, RREB1, NFKBIL1, NOBOX, ZW10, SRD5A2, OR10Q1, ZER1, TBC1D8, IL20RA, NIN, TAF1, EBI3, RAB20, KLK7, SLC39A6, TOLLIP, TMTC3, SPEF1, PITPNM3, EXOC3, BMP8A,
CRYM, BATF2, TFAP2C, BAIAP2L2, EFCC1, NAGK, CGREF1, AK7, PKN2, NT5DC3, CHAC1, DUSP2, BPIFB2, OTOP1, TRIM24, TRMT1, EEF1B2, LYG2, NOL4L, PDZRN4, SCN3B, MED10, TMEM132D, LTBR, GRIA1,
FBXL7, GORASP2, CRMP1, VRTN, ESR2, RNF151, DRC1, RMDN3, ZNF780B, ZSCAN22, TBXT, ADARB2, C11orf91, LIMD1, MYO3B, NBEA, SOX12, MAP3K2, MEX3D, ASCL1, SH3BGRL, USP28, SYN2, HSPA12B, KLF6,
NEURL4, NAGLU, MINDY1, CBY1, ITM2C, FAM117B, FTMT, GZMA, TMEM229A, GUCY1B1, HCAR1, BTBD7, SCN2B, RAB3GAP2, ESYT2, NEUROG2, EDC4, LARS2, SLC1A5, CD2AP, CRYBG1, PNKP, MON1B, SYT5, CASR,
FBXL16, IRX1, TNR, GSTM1, KLHDC8B, FKBP5, TGS1, CACNA1D, PRPH2, USF3, MTA1, AMIGO2, CCDC180, RNF10, SUSD4, FAM76A, TMEM64, SESTD1, DDX19A, SNAP29, FRMPD4, TMEM179B, EME1, CXADR, PGRMC2,
CIMIP2B, EHHADH, LGALSL, RPL30, MESP2, C14orf119, ARK2C, STX12, CCER1, ZNF25, NPRL3, ZFP36L2, GLRA2, PPP1R2, PHF2, CAMKK2, CFAP251, TMED9, KHSRP, KDM6B, C2CD4A, SCAI, KRT17, IGF1, C1orf50,
ZDHHC7, C1orf146, MSI1, FADS2, RIPPLY2, DAND5, IGSF21, FILIP1, ERCC1, ZNF462, OR6N1, CDH11, SRSF9, DYRK2, PHF13, ZNF513, LRR1, PPIC, BUD13, MPV17, TMEM138, HDDC3, ENGASE, OR4N5, CNPY3,
IFT122, PDGFC, DRD1, ZNF180, STK32B, GEMIN6, ZBED3, DCTN4, SMPD1, STK26, SLC9A2, WSB2, GPRC6A, HIPK1, DPF1, NELL2, MAN1A2, POSTN, SPINT2, CCDC71L, ADGRA1, MARCHF10, SHISA9, CEP89, PASK,
OSGIN2, BRIP1, COL25A1, DNAL4, RAB1A, INS, TSPOAP1, ANKS3, PSME3IP1, SPCS2, NFE2L1, BEX4, NR2C2, RPAP3, KAT8, SEMA6C, ALPK1, SNX10, CERT1, LIG3, KLRB1, AGR2, CEBPE, MED17, ZNF319,
HFM1, C10orf90, KPNA7, RBM15, C11orf97, MN1, RRP15, TSPYL1, DZIP1L, CABCOCO1, PLPP2, XRN2, ZNF3, PLCD3, CSF2RA, SPRED3, ADGRB3, KIF23, LENG1, DRD3, TMEM273, TMEM38A, RCN1, KCNA10, CAND2,
NECTIN3, HNF4G, SDK1, ECHDC2, CLPX, DBT, GALNT16, EPS15, CEND1, LUC7L3, CAMK1, GTF2E1, TAF9B, TIPE1, VWA3A, PCP2, INHBA, HAUS2, SYT9, PPP1R14C, MINAR2, SLIT3, CDCA4, SLC66A2, PEX2,
SLC13A4, PXMP4, NOS3, FXR2, TIAL1, TESK1, TMEM201, NME6, CLDN22, PDCD1, CAMSAP2, TOX4, NPR3, NET1, RAPGEFL1, MIB1, CCBE1, GATAD2B, RWDD3, CDH9, NPAS1, SH3BGRL3, ZC2HC1B, PLCZ1, KRT4,
SERGEF, RHBDD1, LRRC8D, SPATA7, DRC11, MYBPC3, H3C8, POU2F3, SPN, SAP30BP, CCDC158, RIPK3, AFM, MYO1B, E2F7, KRABD3, ETFDH, IRX6, RUSF1, OTOG, SUN3, MBOAT7, SIL1, PDE8A, PRDM5,
PJA2, SMAP2, OVCA2, GPR153, WNT16, PEA15, MAP9, SPTSSA, CBFA2T3, KCNQ5, MARCHF4, LOC728763, LOC101929327, PTPRU, GNL3L, HNRNPC, GPR179, UHRF2, COL8A1, LCN6, UBA2, CFAP91, PODNL1, AMBP, HELZ,
MAGEB18, C8orf76, SPIC, RNASE2, CCL13, TFAP2D, LCA5, FRY, NLGN2, PARP10, AJUBA, TET2, KATNA1, LMOD3, FCGR2B, FAM124B, CCPG1, ENC1, THEMIS, SULF2, BNIP5, PGK2, SENP2, ZDHHC6, REV3L,
RNF215, OR4K1, PBXIP1, DEFB116, FAM135A, ANKRD6, MYO3A, MVP, ENKUR, HMCES, ZNF648, SCN2A, FOSB, THNSL2, PCCA, WIPI2, ABCB4, DNAI3, SH3RF1, ZSCAN26, STRA13, CPSF7, RBM7, CPNE7, USP50,
MDFI, TCFL5, CDK5RAP1, SPEN, RRAS, DNAL1, CTTNBP2NL, TMEM50A, SGSM2, HOXD13, NNAT, VLDLR, CACNB3, TMEM151A, PI4KA, SLC16A2, KCTD19, PHYKPL, OPN3, TP53I13, NLN, CHSY1, POLDIP3, ZFP36L1, MFGE8,
HDGFL2, OSGEP, QPRT, RMDN1, OR11H6, PRRC1, CELSR1, SEC31B, ABL2, FAM91A1, TAS2R16, CDIPT, KPNB1, CLPS, TXN2, IPO5, JPH4, RIT1, GRN, PIK3C2G, KIAA0753, ADAMDEC1, MFAP3, AUTS2, NME2,
DAPP1, ZFAND3, RPRM, IP6K1, STOM, BCL11A, MORN1, GARIN5B, FOXK2, DCC, CTRC, GLB1, ATAD5, STAU2, GXYLT2, GSAP, ROS1, PCDHB1, QTGAL, DBN1, GPX1, ITCH, MARCO, SRSF3, TMEM253,
NFATC2IP, CGA
